hsa-miR-873-3p
Homo sapiens, ENCORI (starBase), predicted sites supported by Argonaute CLIP-seq

Targets (402):
RFX7, AKR1B1, NCAPH, SERPING1, ZNF805, TCAF1, XPNPEP3, NUBPL, CTR9, ZNF282, DCUN1D4, ZBTB10, NAA20, SH3BP2, BMPR2, CCDC47, TSPAN31, GRSF1, FOXG1, POLR2A, TMED7, SEZ6L2, PTPDC1, AC046185.1, NME2,
RABL2B, APEX2, ABCA1, STXBP5, CELF2, NID1, MYH9, TRIM37, EXOC2, GMFB, CDC37, XIRP2, CSNK1A1, WDR48, LRP10, NCOA4, DRC8, UBXN7, BLCAP, PAG1, CAPZA1, TNRC6B, EMB, SLC30A7, H2BC15,
STRN4, DERL2, YY1AP1, BCL3, CD55, TLE3, ARCN1, CLOCK, YWHAQ, TRAM2, ZC3H11A, IFIT3, TRIM71, FOXJ3, FRS2, TTLL12, RNF103, DCAF12, FDXACB1, FZD3, TOP3B, CAMSAP1, AHNAK2, CALD1, LPGAT1,
RTCA, ZCCHC4, S100A16, CDK2AP1, LITAF, DDX21, CSNK1G3, RFX5, GPCPD1, DIDO1, EIF5A2, SEPTIN2, PSME4, KCNA7, SP140L, THOC5, C20orf96, B4GALT5, N4BP1, MRRF, TAF2, MIGA1, ABHD10, TFRC, IFI16,
LNPEP, KANSL2, P2RY1, SESN3, SCAI, SSBP1, SLITRK5, PPTC7, CSTF2T, PSD3, ADISSP, LUZP1, AMER1, ZFP91, BCCIP, COL5A1, C2orf72, ROCK2, ZFHX4, SLFN11, TMEM97, SGIP1, SFSWAP, SYAP1, PAWR,
TXNRD1, CDK6, LRRC41, PHC2, EXOSC6, KPNA3, DCAF16, ZFPM2, SRSF10, HPS3, TAF8, BICDL1, CABLES2, LYSMD1, SLC2A14, KAT6B, SYNPR, KCTD2, GNA13, COL1A2, MBD1, ATXN2L, TMEM86A, ZMIZ1, CDCA4,
ARPP19, AC137834.1, CAMSAP2, BRCC3, SRGAP2, ZNF445, SRL, SLK, CXCL12, SCN2B, PLAC8, RNF213, ERBIN, RGS16, MAST4, CAPRIN1, EMC2, MTMR4, TP53INP2, CRYZ, SMC2, ABCC5, EZH1, ERCC4, AL441992.2,
ABHD5, KMT2A, NCOA6, NME1-NME2, TGFBR1, NSD1, SLC39A14, STK38, ACLY, R3HDM2, P3H4, RANBP10, TMC5, LIN7C, NR3C2, GON4L, DCP2, ADARB1, TRIM24, ACIN1, RASSF5, SYT11, RAB21, EPHA7, RRM2,
CCSER2, NCAPG2, ATP8B1, BRD9, SNX9, PITPNB, PRSS16, RAB3B, PARD6B, SLC2A3, SESN1, USP36, IRGQ, SOAT1, M6PR, ELOA, COMMD2, NCR3LG1, ATN1, LSG1, OGA, KDM5B, PGAP1, TOP2B, KNOP1,
TRIM44, ATF7, VMAC, CRK, PALM2AKAP2, TGFBR3, PLXNC1, GRIA2, FGFBP3, PRCP, GOLPH3L, PSMD14, FOXRED2, PAFAH1B2, STARD4, RAD23B, ONECUT2, ZNF609, EPB41L5, ARFGEF3, AP3S2, PRLR, CELF3, TMEM50A, LRPAP1,
POLR3H, RPS2, ATP8A1, ATXN2, ARHGAP32, CASP10, EYA4, NUDT4, ZDBF2, NFAT5, TACC1, CRTAP, RBM17, KRT10, EIF4EBP2, KMT2C, NBN, PLCB3, ZBED6, SEPTIN11, PCSK2, SELENOS, RBFOX2, SLC35A4, ZNF264,
SMIM13, MTCL2, DMXL2, PCBP2, MAP3K9, VPS26A, PHACTR4, PRELID3B, SAMD8, ZMAT3, ZIC1, CYP26B1, BTRC, PTPN14, ZFP36L1, LYRM2, CUX1, LAMC1, RIPK1, GRPEL2, NIPSNAP1, SETD7, SPOUT1, RPRD1A, PCGF3,
PDLIM5, CLASP1, TFAM, CEP97, ZNF24, JADE2, KDM2B, DPAGT1, RARB, ACVR2A, ST6GAL1, CNOT8, PALLD, SLC39A9, FRMD8, PPM1D, USP12, RAD51AP1, EML4, TMEM33, ERAP1, PKP4, APOL3, UBAP2L, MIER3,
SAMD4B, ACSL3, GLRX5, R3HDM1, MXI1, CERS6, ZNF451, NRAS, TCEAL3, SLC11A2, CMYA5, EFEMP1, NIPAL3, RBM5, UGCG, NFIB, G3BP1, FGF2, TM7SF3, GYS1, TNRC6A, STX12, MFSD8, UBE2G2, KCNT2,
CTNND2, ACOX1, MRFAP1L1, TET3, ATP11A, KMT2D, SPRED1, PEG10, DDB1, PGM3, BAZ2A, RNF11, NUCKS1, TEAD1, EIF2AK2, DST, FKTN, SOCS4, CHP1, EDIL3, TMEM184B, LONP2, MXRA7, ATXN10, UBAP1,
CPNE8, TOMM34, ALDH1A2, NUMA1, PAN3, ENOX2, SELENON, KIRREL1, MACF1, GUCD1, ERMP1, ZFX, ADPGK, CFAP298, CDC50A, SPCS3, STAG2, RUNX1T1, ZBTB6, CDK12, STYX, LPL, OSTM1, HSPA5, PNN,
ATMIN, MAP6
